Organism: Xenopus laevis
Source: Gene Ontology annotations
Aspect: biological process
Evidence codes: ISS sequence or structural similarity

Genes annotated directly (2):
- foxb1.S (forkhead box B1 S homeolog): acts upstream of or within, ISS
- app.L (amyloid beta precursor protein L homeolog): acts upstream of or within, ISS

GO term: visual learning
Any process in an organism in which a change in behavior of an individual occurs in response to repeated exposure to a visual cue.
Identifier: GO:0008542
Parent terms: is a visual behavior; is a associative learning
